Organism: Homo sapiens
Source: Harmonizome dataset GO Molecular Function Annotations 2015
Set type: molecular function

Genes (89):
GPR119, CRP, NPC2, ADAP1, TRPC4, SESTD1, SLC5A7, APOD, OSBPL2, APOA1, STAR, RBP2, OSBPL10, TSPO2, OSBP2, GPR183, TRPC6, ADH6, RBP4, KL, CDIPT, S100G, PRKCE, OSBP, APOC1,
SCP2, VDR, PLCL1, SYP, SCAP, PROM2, APOF, SOAT2, TRPC7, OSBPL3, GPR12, GC, ADH4, CHMP2A, ANXA6, CHKA, CALB1, RBP3, APOA5, TRPC5, LRAT, NR1H3, OSBPL8, ESYT2, DPM1,
OSBPL7, ABCG1, RBP1, JCHAIN, CRABP2, TRPC1, RBP7, CYP11A1, RORC, RPH3A, PTCH1, ADAP2, RBP5, NPC1, ABCA1, PCTP, TSPO, PMP2, ADH7, ITPR3, OSBPL5, C8G, RLBP1, TRPC3, CAV1,
STARD3, BCHE, APOA2, CRABP1, APOE, CYTH2, ACP3, NF1, SOAT1, SERPINA5, APOC3, RORA, CETP, IRX5

Gene set: alcohol binding
Interacting selectively and non-covalently with an alcohol, any of a class of alkyl compounds containing a hydroxyl group. (Gene Ontology, GO_0043178)
Link: http://amigo.geneontology.org/amigo/term/GO:0043178
